split hand-foot malformation
Rattus norvegicus, Rat Genome Database disease ontology annotations

A bone development disease characterized by malformation of the central rays of the autopod and presenting with syndactyly, median clefts of the hands and feet, and aplasia and/or hypoplasia of the phalanges, metacarpals, and metatarsals. Some patients also have mental retardation, ectodermal and craniofacial findings, and orofacial clefting.

Identifier: DOID:0090020
Synonyms: lobster-claw deformity; split hand/foot malformation; split-hand deformity; split hand foot deformity
Parent terms: is a bone development disease; is a Congenital Limb Deformities
Child terms with annotated genes: split hand-foot malformation 1 (2); split hand-foot malformation 4 (1); split hand-foot malformation 1 with sensorineural hearing loss (1); split hand-foot malformation 3 (1); split hand-foot malformation 6 (1); Split-Foot Malformation with Mesoaxial Polydactyly (1)
Evidence codes: ISO sequence orthology; ISS sequence or structural similarity

Genes annotated directly (8):
- Dlx5 (distal-less homeobox 5): ISO from CTD
- Fgfr2 (fibroblast growth factor receptor 2): ISO from ClinVar PMID:25741868
- Flna (filamin A): ISO from ClinVar PMID:26404489
- Lef1 (lymphoid enhancer binding factor 1): ISO from ClinVar PMID:25741868
- Map3k20 (mitogen-activated protein kinase kinase kinase 20): ISS from MouseDO
- Nipbl (NIPBL, cohesin loading factor): ISO from ClinVar PMID:15318302
- Plaa (phospholipase A2, activating protein): ISO from ClinVar PMID:16199547
- Tp63 (tumor protein p63): ISO from ClinVar PMID:10535733

Further genes annotated to more specific terms (3):
Dlx6, Fbxw4, Wnt10b
